Organism: Homo sapiens
Source: Probes & Drugs

Targets (5):
- ALDH1A1 (aldehyde dehydrogenase 1 family member A1): biochemical pActivity 4.75
- FTL (ferritin light chain): biochemical pActivity 4.35
- GLA (galactosidase alpha): biochemical pActivity 5.0
- LMNA (lamin A/C): biochemical pActivity 4.65
- PNMT (phenylethanolamine N-methyltransferase): biochemical pActivity 6.09

Compound: DCMB
